Organism: Mus musculus
Source: miEAA, GO Annotations indirect mature

microRNAs (1):
mmu-miR-1905

microRNA set: canalicular bile acid transport (GO:0015722)
